# glyoxal catabolic process

Organism: Mus musculus
Source: Gene Ontology annotations
Aspect: biological process
Evidence codes: IEA electronic annotation

The chemical reactions and pathways resulting in the breakdown of glyoxal.

Genes annotated directly (1):
- Park7 (Parkinson disease (autosomal recessive, early onset) 7): involved in, IEA

Identifier: GO:1903190
Synonyms: glyoxal breakdown; glyoxal catabolism; glyoxal degradation
Parent terms: is a aldehyde catabolic process; is a glyoxal metabolic process
